Organism: Rattus norvegicus
Source: Rat Genome Database disease ontology annotations
Evidence codes: ISO sequence orthology

Genes annotated directly (19):
- Plat (plasminogen activator, tissue type): ISO PMID:17275886
- Gja1 (gap junction protein, alpha 1): ISO PMID:22455314
- Itgam (integrin subunit alpha M): ISO PMID:37087778
- Il15 (interleukin 15): ISO PMID:17014667
- Mbl2 (mannose binding lectin 2): ISO PMID:19997692
- Hspa1a (heat shock protein family A (Hsp70) member 1A): severity, ISO PMID:19731315
- Mir210 (microRNA 210): ISO PMID:34293021
- Mmp9 (matrix metallopeptidase 9): severity, ISO PMID:22688339
- Crp (C-reactive protein): disease progression, ISO PMID:22712631
- Ager (advanced glycosylation end product-specific receptor): ISO PMID:21941211
- H19 (H19 imprinted maternally expressed transcript): ISO PMID:33174326 | ameliorates, ISO PMID:33174326
- Hif1a (hypoxia inducible factor 1 subunit alpha): ISO PMID:34293021
- Mir17 (microRNA 17): ISO PMID:36333728
- Notch1 (notch receptor 1): ISO PMID:30886104
- Igf1 (insulin-like growth factor 1): ISO PMID:10727985
- Tlr4 (toll-like receptor 4): susceptibility, ISO PMID:23936790
- Ptx3 (pentraxin 3): ISO PMID:30767386
- Hspa1b (heat shock protein family A (Hsp70) member 1B): severity, ISO PMID:19731315
- Adipoq (adiponectin, C1Q and collagen domain containing): ISO PMID:20836881

Disease: Diabetic Foot
Common foot problems in persons with DIABETES MELLITUS, caused by any combination of factors such as DIABETIC NEUROPATHIES; PERIPHERAL VASCULAR DISEASES; and INFECTION. With the loss of sensation and poor circulation, injuries and infections often lead to severe foot ulceration, GANGRENE and AMPUTATION.
Identifier: DOID:9008212
Synonyms: Diabetic Feet; Diabetic Foot Ulcer
Parent terms: is a diabetic angiopathy; is a Foot Ulcer; is a diabetic neuropathy
